Relations of Homo sapiens KIF18A in curated interaction databases, through Pathway Commons

KIF18A interacts with ANAPC4 (IntAct/BioGRID) [PMID 23288039, 35271311]; BRCA1 (IntAct/BioGRID) [PMID 29656893]; C18orf21 (IntAct/BioGRID) [PMID 26496610]; CDC16 (BioGRID) [PMID 35271311]; CDC20 (BioGRID) [PMID 23288039]; CDC23 (BioGRID) [PMID 35271311]; CDC27 (BioGRID) [PMID 32076268]; CHMP4B (BioGRID) [PMID 31586073]; CSE1L (IntAct/BioGRID) [PMID 26496610]; EME1 (IntAct/BioGRID) [PMID 26496610]; FBLIM1 (BioGRID) [PMID 33961781]; FBXO38 (BioGRID) [PMID 30804394]; FOXM1 (IntAct/BioGRID) [PMID 26496610]; GKAP1 (IntAct/BioGRID) [PMID 26496610]; H2BC10 (IntAct/BioGRID) [PMID 25281560]; H2BC4 (IntAct/BioGRID) [PMID 25281560]; H2BC6 (IntAct/BioGRID) [PMID 25281560]; H2BC7 (IntAct/BioGRID) [PMID 25281560]; H2BC8 (IntAct/BioGRID) [PMID 25281560]; HMOX2 (BioGRID) [PMID 33961781]; HNRNPCL2 (BioGRID) [PMID 33961781]; ICAM5 (IntAct/BioGRID) [PMID 26496610]; ITM2B (IntAct/BioGRID) [PMID 26496610]; KIFBP (IntAct/BioGRID) [PMID 26496610, 28514442, 33961781]; KNL1 (IntAct/BioGRID) [PMID 26496610].
KIF18A interacts with LYPD4 (IntAct/BioGRID) [PMID 28514442, 33961781]; MKI67 (IntAct/BioGRID) [PMID 26949251]; MKNK1 (IntAct/BioGRID) [PMID 26496610]; MYC (BioGRID) [PMID 36424410]; NCOR1 (IntAct/BioGRID) [PMID 26496610]; NFKBIB (IntAct) [PMID 14743216]; PML (BioGRID) [PMID 34795231]; PNMA2 (BioGRID) [PMID 33961781]; PPP1CA (BIND/IntAct/BioGRID) [PMID 15231748, 26186194, 27173435, 27880917, 28514442, 33961781]; PPP1CB (IntAct/BioGRID) [PMID 26496610, 27173435]; PPP1CC (IntAct/BioGRID) [PMID 24366813, 26186194, 28514442, 30344098, 33961781]; PPP1R3A (BioGRID) [PMID 24366813]; PPP1R7 (IntAct/BioGRID) [PMID 27173435]; PRNP (BioGRID) [PMID 36543142]; PSMD5 (IntAct/BioGRID) [PMID 26496610]; PTGES3 (BioGRID) [PMID 33961781, 35271311]; RRP7A (IntAct/BioGRID) [PMID 26496610]; S100P (BioGRID) [PMID 33961781]; SAMD1 (IntAct/BioGRID) [PMID 26496610]; SLC39A10 (IntAct/BioGRID) [PMID 26496610]; SLX4 (BioGRID) [PMID 37071664]; TCF3 (IntAct/BioGRID) [PMID 26496610]; TGOLN2 (BioGRID) [PMID 35696571]; TTC3 (IntAct/BioGRID) [PMID 26496610]; VIRMA (BioGRID) [PMID 29507755].